# GALNT10

Organism: Homo sapiens
Source: miEAA, NPInter mature

microRNAs (3):
- hsa-miR-3179
- hsa-miR-1322
- hsa-miR-3202
